OMIM Gene-Disease Associations
Organism: Homo sapiens
Source: Harmonizome
Disease- or phenotype-causing gene mutations for heritable human diseases or phenotypes curated from biomedical publications

congenital disorder of glycosylation, type iie: COG7
congenital disorder of glycosylation, type im: DOLK
diabetes mellitus, type 1: INS
thanatophoric dysplasia, type i: FGFR3
spinocerebellar ataxia 13: KCNC3
alpha-fetoprotein deficiency: AFP
{malaria, protection against}: TIRAP
myopathy due to cpt ii deficiency: CPT2
exostoses, multiple, type 2: EXT2
myelofibrosis, somatic: CALR, JAK2, SH2B3
wilms tumor, type 4: WT4
lymphedema-distichiasis syndrome with renal disease and diabetes mellitus: FOXC2
multiple pterygium syndrome, lethal type: CHRNA1, CHRND, CHRNG
{adiponectin, serum level of, qtl4}: ADIPQTL4
megalencephaly-capillary malformation-polymicrogyria syndrome, somatic: PIK3CA
selective t-cell defect: ZAP70
mitochondrial dna depletion syndrome 5 (encephalomyopathic with or without methylmalonic aciduria): SUCLA2
van buchem disease: SOST
  A hyperostosis that has_material_basis_in a mutation in the SOST gene which results_in overgrowth of endosteal bone producing dense and wide bones throughout the body especially located_in skull. (Human Disease Ontology, DOID_0080036)
{epilepsy idiopathic generalized, susceptibility to, 8}: CASR
?bleeding disorder, platelet-type, 18: RASGRP2
congenital disorder of glycosylation, type il: ALG9
obesity, morbid, due to leptin receptor deficiency: LEPR
{encephalopathy, acute, infection-induced, 3, susceptibility to}: RANBP2
congenital disorder of glycosylation, type iii: COG5
  Congenital disorder of glycosylation type IIi (CDG-IIi) is an extremely rare form of CDG syndrome (see this term) characterized clinically in the single reported case to date by moderate mental retardation with slow and inarticulate speech, truncal ataxia, and mild hypotonia. (Orphanet Rare Disease Ontology, Orphanet_263487)
deafness, autosomal recessive 6: TMIE
acne inversa, familial, 1: NCSTN
radioulnar synostosis with amegakaryocytic thrombocytopenia: HOXA11
palmoplantar keratoderma, nonepidermolytic, focal or diffuse: KRT6C
deafness, autosomal dominant 27: REST
?rolandic epilepsy, mental retardation, and speech dyspraxia: SRPX2
